microRNA set: Hfe2
Species: Mus musculus
Database: miEAA, miRTarBase mature

microRNAs (1):
mmu-miR-122-5p
